Transcription factor: ZSCAN30 (zinc finger and SCAN domain containing 30)
Species: Homo sapiens
Database: ChEA3 tissue library, all tissues
Content: genes co-expressed with the factor in samples of this tissue

Co-expressed genes (300):
FRK, INTU, CFAP69, HTN1, RPAP2, CCDC122, MIPOL1, FBXO15, EPPIN, NOPCHAP1, ASB3, CLN5, ZC3H11D, CCDC169, TIGD1, TMEM212, CYB5R5, ATP9B, SRD5A1, FAM241A, FAM228B, TMEM182, FCRL5, ADAM32, ADAMTSL3,
KCNV1, FSIP2, KIAA1328, AP002962.1, AL023806.1, SHISA9, ASTN2, WTIP, CCDC125, SULT1B1, TEX9, POTEC, MTRFR, ZNF471, REXO1L1P, ERVW-1, NEDD4, NXNL2, KYNU, ODF2L, SPATA6L, BLOC1S6, RP11-749H20.3, HTN3, LINC02898,
ZNF670-ZNF695, SPTLC3, OLA1P3, B4GALNT2, TRAPPC3L, KCNE4, ZNF37A, AC008072.1, TCAF2, ASPA, ACOT11, FGF13, RP11-455G16.1, MYLK3, WDPCP, PCDHA4, TMEM45A, CCDC144A, HTRA4, TPH2, RP11-536C10.3, SZT2, XRCC2, RP11-646I6.3, DYNAP,
ZNF37BP, ATP10B, TTC7B, MORC4, EBAG9P1, CCDC30, AKR1B15, GSTO2, MCF2L2, FAM149B1, IGFL4, HELB, FER, SFT2D2, TOGARAM2, PGBD2, LDHAL6CP, CYB5R4, TMC2, DDHD1, ANKRD36BP2, CYSLTR1, INO80C, SLFN12L, POU5F2,
APOL4, EFCAB3, TEX35, UTS2B, ZNF280D, RP11-462D18.2, MYORG, ABCA9, EFCAB6, FTO, ATXN3, RP11-153M7.3, CYP46A1, STK33, GRAMD4P3, OR11A1, ZNF519, CFAP54, STARD9, GLIPR1L2, PROCA1, SCART1, ZDHHC15, EYS, RP11-10O17.1,
HLA-L, ROCK1P1, RASEF, TBC1D32, ALG11, ARHGAP28, CTD-2554C21.2, PIK3C3, PCSK5, FOXD4L5, EFHC1, DNAJC10, RP11-124L9.2, HNRNPA1P54, ZNF445, XAF1, CAPS2, LHFPL5, UNC80, GNRHR2, ORC4, TTC34, ZBTB8B, TCTN1, WHAMMP3,
MPV17L, ASB4, KIAA2012, REL, FAM47E, VN1R110P, L3MBTL3, HLA-DQA1, SUCLG2P4, C12orf60, HDC, C4BPB, ANKLE1, RP11-47I22.4, RP11-307A17.2, SHC4, SULT1C5P, EPB41L4A, MBD5, RP5-1063M23.3, PDE6A, ZNF891, RP11-453N18.1, FOXL2NB, LINC00680,
CRYBB2P1, FGGY, RP1-76C18.1, KCNMB1, GPR137C, ZNF480, SLC22A25, SLC14A2, KLRD1, CDKL5, SOBP, ABCC9, GALR1, PPIAL4G, BMS1P17, ARL17A, FAM111B, ALPK1, MMP28, DMAC2L, OPHN1, ATP5F1AP10, N4BP2L2, EFCAB12, RP5-1000K24.2,
MS4A2, CLC, INIP, OR7D2, PRDM7, PGM5P2, ZNF382, AL354822.1, DPP8, SCAI, ZNF621, MAB21L3, CFAP92, CCDC90B, ZNF793, ZNF780A, CYP3A5, SHPRH, CMSS1, DPY19L2P2, ANKRD20A3P, AP4S1, PKD1L2, PUS7L, SAG,
IQCF3, AGO3, C4orf36, TMEM78, ANKRD20A19P, CECR7, GSTM2, C12orf76, ZNF26, RP11-619A10.1, CTD-2311M21.2, ZNF736, REV3L, AC126544.4, KIR3DX1, HSD17B2, C2orf92, RETREG1, ANKEF1, PLEKHA5, PATE4, RP11-74M13.4, CNTNAP3B, AC024560.3, TMEM106B,
GOLGA2P11, LCLAT1, RP11-308D16.2, GK5, RP11-484L7.2, UGGT2, PFN1P2, PDCD6IPP2, ANKRD20A5P, CCDC144BP, RPS6KA5, RP11-526A4.1, CEP43, TCEANC2, TRIM73, MGAT4C, FBXO48, USP33, SFXN2, KPNA5, TM6SF2, LINC02210, RP11-286N22.8, CATSPER2, NUDT9,
ZNF224, EPS15P1, CA5B, PARGP1, RGSL1, SBSPON, CSPG4P12, NAPG, WFDC1, ABCA6, MMS22L, KCNJ5, RILPL1, ZNF347, HINFP, CSTPP1, RDH16, WEE1, MOSPD2, KLF8, EML6, ACBD7, RP11-1396O13.2, ZNF791, FAM131C
